Compound: TPKI-69
Species: Homo sapiens
Database: Probes & Drugs

Targets (13):
- PDGFRA (platelet derived growth factor receptor alpha): inhibitor
- FLT4 (fms related receptor tyrosine kinase 4): inhibitor; biochemical pActivity 5.77
- PDGFRB (platelet derived growth factor receptor beta): inhibitor; biochemical pActivity 5.97
- PIK3CD (phosphatidylinositol-4,5-bisphosphate 3-kinase catalytic subunit delta): inhibitor; biochemical pActivity 6.85
- CSF1R (colony stimulating factor 1 receptor): inhibitor
- FLT3 (fms related receptor tyrosine kinase 3): inhibitor; biochemical pActivity 5.94
- TAOK1 (TAO kinase 1): inhibitor; biochemical pActivity 5.8
- DCTPP1 (dCTP pyrophosphatase 1): inhibitor; biochemical pActivity 5.69
- KIT (KIT proto-oncogene, receptor tyrosine kinase): inhibitor
- PI4KB (phosphatidylinositol 4-kinase beta): inhibitor; biochemical pActivity 6.03
- KDR (kinase insert domain receptor): inhibitor; biochemical pActivity 7.48
- AURKB (aurora kinase B): inhibitor; biochemical pActivity 6.16
- DDR2 (discoidin domain receptor tyrosine kinase 2): inhibitor; biochemical pActivity 5.63
